NADPH phosphatase activity
Xenopus laevis, Gene Ontology annotations

Catalysis of the reaction: NADPH + H2O = NADH + hydrogenphosphate.

Identifier: GO:0102757
Parent terms: is a phosphatase activity
Aspect: molecular function
Evidence codes: IEA electronic annotation; ISS sequence or structural similarity

Genes annotated directly (1):
- noct.L (nocturnin L homeolog): enables, ISS; IEA
